Organism: Homo sapiens
Source: ChEA3 tissue library, circulatory
Content: genes co-expressed with the factor in samples of this tissue

Co-expressed genes (300):
RAPGEF4, FZD5, FAM110D, FKBP1C, GCM1, IBA57, METTL2A, ZNF462, CTC-479C5.12, PLAG1, PDGFA, PAN3, MARCHF6, RP11-113I24.1, CTD-2369P2.10, CNOT9, FAM124A, SLITRK2, HTATSF1P1, DDX52, DNMT3A, SLC4A1, NUTF2, OR51E2, Z97634.3,
RP11-629F19.1, RP5-928E24.4, PCDHA5, TBX6, ASB8, ZC3HAV1L, C2orf68, SLC25A48, AC013474.4, ZC3HAV1, HMGN2P17, GGT6, DCLRE1C, GJD2, MYO3B, CRB1, CNOT7, APOOL, TTC22, MTHFD2P1, KB-1980E6.2, RP1-296G17.3, EEF1A1P31, LYPD4, KAT7,
AC004386.4, RP11-492D6.3, STK31, ARX, CIROZ, TBR1, PDZD7, PCDHB1, OR9Q1, AC073055.2, RP11-154D6.2, DLX6, RPS3AP46, ZDHHC8BP, CELF5, FFAR2, CEACAM22P, ABC13-47656900H15.1, SIX3, AMER3, IFNL3P1, SENP7, SLC35F1, UBTFL11, HNF4A,
LRRC4C, LDLRAD1, PPIL6, AC013470.8, ZNF99, ARHGEF26, RP11-401N16.2, ZNF688, LLNLF-187D8.1, PHACTR3, ITPRIPL1, KLLN, BICDL2, PER2, CACNA1E, AC002429.5, RPS13P2, GRM3, RP11-480I12.9, KCNG4, G6PC2, AC091493.1, SYT12, RAD52, SLC25A45,
ZBTB8A, RP11-354K4.1, KLHDC7A, SLC60A2P1, MIXL1, FKBP9P1, CICP27, TCF24, CFAP251, AC006509.7, ZNF284, NMD3, SLC17A8, LIN52, SPATA17, AARS1P1, ABC12-47043100G14.2, ABHD17AP7, AC003958.6, AC004062.2, AC004866.1, AC005040.3, AC005042.1, AC005176.1, AC005176.3,
AC005178.1, AC005626.3, AC005741.2, AC005777.3, AC005794.1, AC006070.12, AC006133.7, AC006328.1, AC006328.9, AC006335.10, AC006390.4, AC006499.9, AC007115.3, AC007322.1, AC007322.3, AC007322.5, AC007742.3, AC007967.2, AC007967.4, AC008622.1, AC008641.1, AC008984.7, AC009161.1, LINC03052, AC009237.6,
AC009477.7, AC009480.4, AC009491.1, AC009892.2, AC009947.5, AC009969.1, AC010086.5, AC010141.1, AC010141.6, AC010141.8, AC010154.2, AC010518.2, AC010518.3, AC011233.2, AC011380.1, AC012005.2, AC012075.1, AC012363.1, AC013410.2, AC013442.1, AC015818.6, AC016734.1, AC018696.4, AC018880.1, AC018902.1,
AC019185.3, AC022210.1, AC023274.4, AC023274.6, AC024082.3, AC026449.1, AC027124.2, AC027124.3, AC053503.2, AC055866.1, AC062016.3, AC063956.1, AC063956.2, AC068287.1, AC069499.1, AC073130.2, AC073464.6, AC078974.2, AC087499.8, AC087651.1, AC090955.5, AC091069.1, AC091304.1, AC092170.1, AC092601.1,
AC092628.3, AC097463.2, AC097499.2, AC098784.1, AC103563.3, AC103563.6, AC104581.1, AC105009.1, AC106901.1, AC112719.1, AC114755.2, AC126407.1, AC127391.3, AC133104.2, AC136616.3, AC137675.1, AC138623.1, AC171558.2, ADAM20P3, AF196972.10, AF228730.5, AF238380.8, AGPAT5P1, AL031601.4, AL049872.1,
AL135842.1, AL138751.1, AL158839.1, AL162426.1, AL356135.1, AL591704.7, AL645922.1, AP000244.11, AP000350.8, AP000567.27, AP000648.3, AP000705.6, AP000859.4, AP001506.1, AP001888.1, AP006294.2, AP1B1P2, APOOP3, ARAFP1, ARAFP2, ARAFP3, ARL2BPP7, ARL2BPP8, ARL5AP1, ATP5MC1P8,
ATP6V0E1P4, B3GNT2P1, BCRP9, BNIP3P31, BOD1P2, BOLA3P1, BPY2DP, BRD9P1, BRK1P2, BRWD1P1, BRWD1P2, BTBD7P2, BTG4P1, BUB1P1, C1QL1P1, CDRT15P5, C2orf69P4, CALML5, CDY12P, CDY13P, CDY14P, CDY15P, CDY17P, CDY19P, CDY1B,
CDY23P, CDY2B, CDY5P, CDY8P, CDY9P, CEND1P1, CFTRP3, CH17-132F21.4, CH17-184J24.2, CH17-184J24.3, CH17-184J24.4, CH17-184J24.5, CH17-212P11.6, CH17-212P11.8, CH17-220P3.1, CH17-220P3.2, CH17-220P3.3, CH17-223I5.1, CH17-223I5.10, CH17-223I5.7, CH17-333M13.2, CH17-60O17.6, CHEK2P3, CHEK2P4, CLUHP2

Transcription factor: ETV6 (ETS variant transcription factor 6)
